regulation of DNA-templated transcription initiation
Rattus norvegicus, Gene Ontology annotations

Any process that modulates the frequency, rate or extent of DNA-templated transcription initiation.

Identifier: GO:2000142
Synonyms: regulation of DNA-dependent transcription, initiation; regulation of DNA-templated transcription, initiation; regulation of initiation of DNA-dependent transcription; regulation of transcription initiation, DNA-dependent
Parent terms: is a regulation of DNA-templated transcription
Regulates: regulates DNA-templated transcription initiation
Child terms with annotated genes: regulation of transcription initiation by RNA polymerase II (59); negative regulation of DNA-templated transcription initiation (9); positive regulation of DNA-templated transcription initiation (59)
Aspect: biological process
Evidence codes: ISO sequence orthology

Genes annotated directly (1):
- Rrn3 (RNA polymerase I transcription factor RRN3): acts upstream of or within, ISO

Further genes annotated to more specific terms (69):
Rps3l1, Med13, Foxo1, Myc, Med24, Ercc6, Wnt10b, Sub1, Taf13, Hmgb1, Fosl1, Taf3, Pwwp2a, Taf11, Med1, Hey2, Paxip1, Morc1, Jun, Gtf2a1, Taf7, Cand1, Xpa, Pou5f1, Zfp473,
Tp53, Taf8, Taf1, Med30, Taf10, Taf4, Taf6, Med4, Med16, Med14, Nme2, Thra, Ctnnbip1, Pias1, Taf5, Med12, Nfkb1, Rps3, Ahr, Taf9, Twist1, Med18, Taf4b, Taf2, Sumo1,
Znhit1, Gtf2a2, Nkx2-5, Taf12, Bclaf1, Med17, Zfp451, Ercc1, Setx, Ikzf1, Kat8, Nfkbia, Dhx36, Hnf1b, Tbp, Hnf1a, Srf, Mitf, Creb1
